# positive regulation of developmental growth (GO:0048639)

Organism: Caenorhabditis elegans
Source: WormEnrichr library GO Biological Process AutoRIF
Set type: genes linked to the term through PubMed papers that mention both

Genes (80):
aakb-1, aakg-1, aakg-4, aakg-5, age-1, alh-12, apr-1, arf-6, asm-3, bar-1, blmp-1, C07E3.9, catp-6, cdc-25.1, ced-3, ced-4, ced-9, daf-12, daf-16, daf-18, daf-2, daf-4, daf-9, dbl-1, dhs-16,
dim-1, dre-1, egl-1, egl-15, egl-20, egl-5, F15E6.3, gap-1, gem-1, gon-2, gpd-3, gsk-3, hbl-1, hsp-4, hsp-6, lag-2, let-23, let-60, lev-11, lin-1, lin-12, lin-14, lin-23, lin-28, lin-29,
lin-3, lin-41, lmd-5, mab-5, mcm-7, mlt-10, mpk-1, nep-11, nhr-49, nrde-1, nrde-2, nrde-3, nrde-4, pcn-1, pdhk-2, pop-1, ppk-3, pry-1, puf-3, puf-5, rsy-1, sem-5, sli-1, sma-6, sop-2,
sos-1, sur-2, swsn-4, unc-5, unc-53
